Structure: V1L.p
Species: Caenorhabditis elegans
Database: Alliance of Genome Resources curated wild-type expression
Description: post-embryonic cell of pedigree V1L.p
Identifier: WBbt:0007390
Parent terms: is a post-embryonic cell

Genes expressed here (3):
- elt-1 (GATA-type domain-containing protein;Transcription factor elt-1): (L2 larva Ce, RNA in situ) PMID:29108019
- mcm-4 (DNA replication licensing factor mcm-4): (Nematoda Life Stage, immunohistochemistry) PMID:21146520
- egl-18 (Putative transcription factor egl-18): (L3 larva Ce, RNA in situ) PMID:29108019
